COPS2
Homo sapiens, Enrichr library Enrichr Submissions TF-Gene Coocurrence

Set type: genes that most often occur with a transcription factor in gene lists submitted by users
Resource: http://amp.pharm.mssm.edu/Enrichr

Genes (299):
VDAC2, EIF5, ADAM10, DYNLT3, PSMD14, DDX17, POLR1B, RAN, PSMA2, UGP2, PXDN, CALM1, MTDH, HSPA4, HNRNPC, ARL8B, LDHA, PABPC1, TOP1, MAPK1, PRPF40A, COPB1, PRKCSH, TWF1, DDX1,
KTN1, YBX1, VAPA, MRPS7, SLC25A3, ACTG1, USP14, EIF3H, SMC4, HSP90AA1, SRSF1, CALM2, ARF4, FXR1, IPO7, RB1CC1, PDCD10, CCT8, CYCS, RAB2A, PSMA4, RPS15A, SET, PSMA3, DNAJA2,
B2M, ARCN1, VPS35, UBE2N, YWHAG, CAND1, RAB1A, KPNA3, NAA50, GAPDH, PDPK1, RPS6, RDX, CSDE1, PSMA7, IPO5, ST13, HSPA5, RAB18, YWHAE, TXNL1, EIF4G2, AZIN1, RPL11, OLA1,
RPS3, DSTN, ITGB1, CANX, TNPO1, CISD2, SUB1, CHORDC1, NOP58, PTMA, HMGB1, DHX15, IARS1, ROCK1, SERBP1, YME1L1, GDI2, DARS1, CBX3, EIF3M, CAPRIN1, SSB, NUCKS1, RPL5, PPP2CA,
RPL7, EIF4A2, NCOA3, EIF1AX, SCOC, CCT2, PTP4A1, UBE3A, HSPE1, CDC42, NAP1L1, ACTR2, EIF2S2, HSPA8, SDCBP, CCT6A, EEF1B2, PPP1CB, HIF1A, ALDOA, MRPS12, BHLHE40, RSL1D1, RTN4, CCNG1,
TM9SF3, HINT1, PSMA1, BNIP3L, PSMD6, PSMC6, COPS5, USP9X, ETF1, PGK1, USO1, CCT5, ATP2A2, VBP1, MAPRE1, DPYSL2, CAPZA2, PITRM1, ERBIN, MBNL1, NAMPT, RPS2, UBE2V2, PPP1R12A, EIF3A,
CCT3, EPRS1, TRAF3, SPAG9, RACK1, KPNB1, NMD3, ZC3H15, NACA, EEF1A1, CUL3, HNRNPH1, PRDX1, SUMO1, ARHGAP5, HNRNPA1, RPL14, MATR3, HSPH1, FTH1, DNPEP, CAPZA1, FLNB, EEF2, DDX3X,
UBE2D3, NPTN, ATP5F1A, HOOK1, NPM1, HNRNPA2B1, RPL15, HSPA9, HOOK2, RAD23B, RPL12, RPL31, PSMC2, CNBP, ATP5F1C, SRSF3, PTEN, SMARCA5, HSP90AB1, PSMD1, CSE1L, PPP1CC, COPS3, SYNCRIP, RPS27A,
GARS1, RPLP0, SH3BGRL, COPS4, YWHAZ, CSNK1A1, BZW1, SLC38A2, RPLP1, RPS4X, PRKAR1A, ELOC, PTGES3, VPS26A, SERINC1, BCLAF1, NARS1, POLR1G, DDX5, EIF4E, TPR, ACTR3, RPL9, SFPQ, HNRNPU,
RAP1B, CMPK1, HSPD1, SMC3, SF3B1, ILF2, TFRC, NCKAP1, ANXA2, XPO1, RPS5, CLTC, SKP1, PRNP, DEK, CTNNB1, NAA15, LRPPRC, DNAJA1, PAFAH1B1, RBM39, HSP90B1, RSL24D1, CACYBP, EIF3E,
RAP1A, RPL23, TOP2B, DDX21, DLD, CUL1, YWHAB, ABCE1, RPL4, MAPK6, HDAC2, GPI, PCNA, VIM, TOMM20, PSMD12, TBL1XR1, MDH1, RANBP2, STAG2, ANXA1, STRAP, CCT4, ACTB, PKM,
G3BP2, PCM1, PSMB1, KIF5B, RO60, YWHAQ, CTDSP2, EIF1, TCP1, EIF2S1, NUCLEOLIN, RAB11A, GMFB, ROCK2, ATP5F1B, DDR2, HNRNPK, PSMA6, TAX1BP1, RAD21, METAP2, TUBB, RPS24, TPT1
